Cell type: Lymphocyte, Conjunctiva
Species: Mus musculus
Database: CellMarker 2.0
Cell Ontology: CL:0000542
Papers: Single-cell transcriptional profiling of murine conjunctival immune cells reveals distinct populations expressing homeostatic and regulatory genes. Mucosal immunology 2022 (PMID 35361907)
Tissue: Conjunctiva
Condition: normal

Marker genes (2):
- Il13 (interleukin 13): experiment (PMID 35361907)
- Il5 (interleukin 5): experiment (PMID 35361907)
